Organism: Saccharomyces cerevisiae
Source: YeastEnrichr library GO Biological Process 2018
Set type: genes annotated to a Gene Ontology biological process

Genes (16):
AIR1, AIR2, CSL4, DIS3, MTR3, MTR4, PAP2, RRP4, RRP40, RRP42, RRP43, RRP45, RRP46, RRP6, SKI6, TRF5

Set: nuclear polyadenylation-dependent tRNA catabolic process (GO:0071038)
